# cervical adenocarcinoma

Organism: Rattus norvegicus
Source: Alliance of Genome Resources disease annotations
Evidence codes: IEA electronic annotation

A cervix carcinoma that derives from epithelial cells of glandular origin.

Associated genes (5):
- Tff1 (trefoil factor 1): marker via orthology, IEA based on TFF1 (Hsa)
- Tfrc (transferrin receptor): marker via orthology, IEA based on TFRC (Hsa)
- Spink1 (serine peptidase inhibitor, Kazal type 1): marker via orthology, IEA based on SPINK1 (Hsa)
- Tp53 (tumor protein p53): marker via orthology, IEA based on TP53 (Hsa)
- Spink1l (serine peptidase inhibitor, Kazal type 1-like): marker via orthology, IEA based on SPINK1 (Hsa)

Further genes annotated to more specific terms (1):
- Stk11 (serine/threonine kinase 11)

Identifier: DOID:3702
Synonyms: adenocarcinoma cervix uteri; adenocarcinoma of cervix; adenocarcinoma of the uterine cervix
Parent terms: is a cervix carcinoma; is a adenocarcinoma
Child terms with annotated genes: cervical mucinous adenocarcinoma (1)
